Organism: Candidozyma auris
Source: Gene Ontology annotations
Aspect: biological process
Evidence codes: IEA electronic annotation

Genes annotated directly (2):
- B9J08_004463: acts upstream of or within, IEA
- B9J08_003145: acts upstream of or within, IEA

Further genes annotated to more specific terms (12):
- B9J08_000355
- B9J08_000741
- B9J08_000907
- B9J08_001105
- B9J08_001501
- B9J08_003535
- B9J08_003740
- B9J08_003938
- B9J08_004307
- B9J08_004596
- B9J08_005411
- RAD51 (recombinase RAD51)

GO term: recombinational repair
A DNA repair process that involves the exchange, reciprocal or nonreciprocal, of genetic material between the broken DNA molecule and a homologous DNA region.
Identifier: GO:0000725
Parent terms: is a DNA repair; is a DNA recombination
Child terms with annotated genes: double-strand break repair via homologous recombination (12); recombinational interstrand cross-link repair (2)
